Organism: Homo sapiens
Source: Enrichr library Jensen COMPARTMENTS
Set type: proteins located in a subcellular compartment
Resource: http://compartments.jensenlab.org/

Genes (72):
- CAPN1 (calpain 1)
- AQP2 (aquaporin 2)
- AP4M1 (adaptor related protein complex 4 subunit mu 1)
- INSIG1 (insulin induced gene 1)
- AQP7 (aquaporin 7)
- SHF (Src homology 2 domain containing F)
- P2RX1 (purinergic receptor P2X 1)
- AGRN (agrin)
- FLNB (filamin B)
- ARSL (arylsulfatase L)
- TTBK2 (tau tubulin kinase 2)
- DMD (dystrophin)
- F2 (coagulation factor II, thrombin)
- GJA3 (gap junction protein alpha 3)
- SKP1 (S-phase kinase associated protein 1)
- EPHA1 (EPH receptor A1)
- PBK (PDZ binding kinase)
- CBR1 (carbonyl reductase 1)
- ZC3HC1 (zinc finger C3HC-type containing 1)
- CYP1A1 (cytochrome P450 family 1 subfamily A member 1)
- CLDN3 (claudin 3)
- CUL3 (cullin 3)
- TJP1 (tight junction protein 1)
- GCHFR (GTP cyclohydrolase I feedback regulator)
- MIP (major intrinsic protein of lens fiber)
- IL16 (interleukin 16)
- KLHL2 (kelch like family member 2)
- LIAS (lipoic acid synthetase)
- PPAN (peter pan homolog)
- FDPS (farnesyl diphosphate synthase)
- JUP (junction plakoglobin)
- RBM15B (RNA binding motif protein 15B)
- AQP9 (aquaporin 9)
- GJA8 (gap junction protein alpha 8)
- AQP4 (aquaporin 4)
- SKP2 (S-phase kinase associated protein 2)
- DAG1 (dystroglycan 1)
- PPP1R17 (protein phosphatase 1 regulatory subunit 17)
- XK (X-linked Kx blood group antigen, Kell and VPS13A binding protein)
- ROBO3 (roundabout guidance receptor 3)
- ACVRL1 (activin A receptor like type 1)
- SMAD9 (SMAD family member 9)
- MGAM (maltase-glucoamylase)
- MMP8 (matrix metallopeptidase 8)
- PCSK7 (proprotein convertase subtilisin/kexin type 7)
- CBR3 (carbonyl reductase 3)
- SGSM3 (small G protein signaling modulator 3)
- TSPAN7 (tetraspanin 7)
- C1orf116 (chromosome 1 open reading frame 116)
- CLDN11 (claudin 11)
- ALDH3A1 (aldehyde dehydrogenase 3 family member A1)
- ALG13 (ALG13 UDP-N-acetylglucosaminyltransferase subunit)
- CIC (capicua transcriptional repressor)
- TRAPPC9 (trafficking protein particle complex subunit 9)
- AQP1 (aquaporin 1 (Colton blood group))
- LARGE2 (LARGE xylosyl- and glucuronyltransferase 2)
- SPAG17 (sperm associated antigen 17)
- SMOC1 (SPARC related modular calcium binding 1)
- APOBEC3D (apolipoprotein B mRNA editing enzyme catalytic subunit 3D)
- APEX1 (apurinic/apyrimidinic endodeoxyribonuclease 1)
- FKTN (fukutin)
- WNT10A (Wnt family member 10A)
- ROBO2 (roundabout guidance receptor 2)
- APTR (Alu-mediated CDKN1A/p21 transcriptional regulator)
- IL2 (interleukin 2)
- LGALS3BP (galectin 3 binding protein)
- PTCHD3 (patched domain containing 3 (gene/pseudogene))
- AQP3 (aquaporin 3 (Gill blood group))
- PPP3R1 (protein phosphatase 3 regulatory subunit B, alpha)
- NFIA (nuclear factor I A)
- TSPAN3 (tetraspanin 3)
- ALDH1A1 (aldehyde dehydrogenase 1 family member A1)

Gene set: Orthogonal array
